Gene group: Adaptor protein complex 1 (AP1)
Species: Drosophila melanogaster
Database: FlyBase gene groups
Identifier: FBgg0000145
Parent terms: subgroup of Adaptor protein complexes (AP)

Members (4):
AP-1-2beta, AP-1gamma, AP-1mu, AP-1sigma
